Metalloprotease DUBs
Homo sapiens, Harmonizome dataset Reactome Pathways 2024

Link: https://reactome.org/PathwayBrowser/#/R-HSA-5689901
Set type: pathway
Association: protein-pathway associations from curated pathways
Measurement: association by literature curation

Genes (31):
- ABRAXAS1 (abraxas 1, BRCA1 A complex subunit)
- ABRAXAS2 (abraxas 2, BRISC complex subunit)
- BABAM1 (BRISC and BRCA1 A complex member 1)
- BABAM2 (BRISC and BRCA1 A complex member 2)
- BARD1 (BRCA1 associated RING domain 1)
- BRCA1 (BRCA1 DNA repair associated)
- BRCC3 (BRCA1/BRCA2-containing complex subunit 3)
- EP300 (EP300 lysine acetyltransferase)
- H2AC1 (H2A clustered histone 1)
- H2AC11 (H2A clustered histone 11)
- H2AC12 (H2A clustered histone 12)
- H2AC14 (H2A clustered histone 14)
- H2AC18 (H2A clustered histone 18)
- H2AC20 (H2A clustered histone 20)
- H2AC21 (H2A clustered histone 21)
- H2AC25 (H2A clustered histone 25)
- H2AC4 (H2A clustered histone 4)
- H2AC6 (H2A clustered histone 6)
- H2AC7 (H2A clustered histone 7)
- KAT2B (lysine acetyltransferase 2B)
- MYSM1 (Myb like, SWIRM and MPN domains 1)
- NLRP3 (NLR family pyrin domain containing 3)
- PSMD14 (proteasome 26S subunit, non-ATPase 14)
- RPS27A (ribosomal protein S27a)
- STAM (signal transducing adaptor molecule)
- STAMBP (STAM binding protein)
- STAMBPL1 (STAM binding protein like 1)
- UBA52 (ubiquitin A-52 residue ribosomal protein fusion product 1)
- UBB (ubiquitin B)
- UBC (ubiquitin C)
- UIMC1 (ubiquitin interaction motif containing 1)
